PMC10298087-ijms-24-09830.pdf-0-ZNF22 ZNF22
Homo sapiens, Enrichr library Rummagene transcription factors

Study: PMC10298087
Set type: gene sets mined from supplementary tables of open-access papers
Resource: https://rummagene.com/

Genes (13):
ZFP92 ZNF99 ZNF317 ZNF561 ZNF655 ZNF107 ZNF562 ZNF91 ZNF250 ZNF208 ZNF266 ZNF729 ZFP82
